FGFR4
Homo sapiens, Harmonizome dataset KEA Substrates of Kinases

fibroblast growth factor receptor 4. The protein encoded by this gene is a member of the fibroblast growth factor receptor family, where amino acid sequence is highly conserved between members and throughout evolution. FGFR family members differ from one another in their ligand affinities and tissue distribution. A full-length representative protein would consist of an extracellular region, composed of three immunoglobulin-like domains, a single hydrophobic membrane-spanning segment and a cytoplasmic tyrosine kinase domain. The extracellular portion of the protein interacts with fibroblast growth factors, setting in motion a cascade of downstream signals, ultimately influencing mitogenesis and differentiation. The genomic organization of this gene, compared to members 1-3, encompasses 18 exons rather than 19 or 20. Although alternative splicing has been observed, there is no evidence that the C-terminal half of the IgIII domain of this protein varies between three alternate forms, as indicated for members 1-3. This particular family member preferentially binds acidic fibroblast growth factor and, although its specific function is unknown, it is overexpressed in gynecological tumor samples, suggesting a role in breast and ovarian tumorigenesis. [provided by RefSeq, Jul 2008] (NCBI Entrez Gene Database, 2264)

Link: http://www.ncbi.nlm.nih.gov/gene/2264
Set type: kinase
Association: substrate-kinase associations from low-throughput or high-throughput phosphoproteomics data
Measurement: association by data aggregation

Genes (5):
- EPHA4 (EPH receptor A4)
- FGFR4 (fibroblast growth factor receptor 4)
- PLCG1 (phospholipase C gamma 1)
- STAT1 (signal transducer and activator of transcription 1)
- STAT3 (signal transducer and activator of transcription 3)
